# intestinal hypomagnesemia 1

Organism: Caenorhabditis elegans
Source: Alliance of Genome Resources disease annotations
Evidence codes: IEA electronic annotation

A hypomagnesemia characterized by very low serum magnesium levels due to defects in intestinal absorption and kidney excretion and secondary hypocalcemia that has material basis in homozygous or compound heterozygous mutations in the TRPM6 gene on chromosome 9q21.

Associated genes (1):
- gon-2 (LSDAT_euk domain-containing protein;Transient receptor potential channel): implicated via orthology, IEA based on TRPM6 (Hsa)

Identifier: DOID:0060883
Synonyms: HOMG1; HSH; hypomagnesemia caused by selective magnesium malabsorption; hypomagnesemia intestinal type 1; hypomagnesemia with secondary hypocalcemia; hypomagnesemic tetany
Parent terms: is a primary hypomagnesemia; is a Hypocalcemia
